Organism: Xenopus laevis
Source: Gene Ontology annotations
Aspect: biological process
Evidence codes: IEA electronic annotation

Genes annotated directly (2):
- scn5a.L (sodium channel, voltage gated, type V alpha subunit L homeolog): acts upstream of or within, IEA
- scn5a.S (sodium channel, voltage gated, type V alpha subunit S homeolog): acts upstream of or within, IEA

GO term: sodium ion import across plasma membrane
The directed movement of sodium ions from outside of a cell, across the plasma membrane and into the cytosol.
Identifier: GO:0098719
Synonyms: sodium import; sodium ion import into cell
Parent terms: is a sodium ion transmembrane transport; is a inorganic cation import across plasma membrane
